ZNF410 (zinc finger protein 410)
Homo sapiens, ChEA3 tissue library, muscle

Content: genes co-expressed with the factor in samples of this tissue

Co-expressed genes (300):
FAM91A1, EAF1, CSNK1A1, PRIM2, RP11-453E17.3, SLC30A5, AC093724.2, CSNK1G1, SLC25A1P5, ZFP90, FADD, SCAMP1, RP11-145E5.5, H3P4, STRIP1, ZNF512, STX6, AMMECR1L, ZNF322, MC1R, ATG101, IFT70B, SHQ1, SRD5A3, EXO5,
CENPN, OVCA2, RIOX1, MGAT2, H2BP1, BEND3P1, DUXAP8, RP11-55J15.2, TMED7-TICAM2, AC108938.5, ACBD3, SMURF2P1, UBE2Q2P16, AC092835.2, ZBTB45P1, RP11-763B22.3, RP11-83J16.3, UBXN8, TMED6, AC007389.1, FUT4, ZNF57, GLYCTK, RPSAP41, ATE1OSP,
RP11-495P10.10, RP11-113D6.10, GPN1, DNAAF19, GS1-259H13.13, MICE, RP11-697N18.3, MIPEPP3, YTHDF3, CALHM6, ZBTB32, RP11-77K12.5, RP11-27I1.4, RP11-266K4.1, RP11-495P10.9, GLUD1, GLUD2, RP11-403I13.4, RP11-23J9.7, IFITM4P, RP11-1223D19.1, OVOL1, FAM187A, ENPP7P4, DEFB109D,
AC005779.2, RP11-478C6.2, REP15, CTD-2666L21.1, LA16C-306E5.2, NOL10, AC010547.9, RP11-844P9.2, CTD-2547E10.6, FAM187B2P, UBE2Q2P6, PFN1P3, ZBTB45P2, RP11-475I24.9, API5, RNF2P1, RP11-104G3.2, LDHAL6B, POLR1E, CSNK2A3, RP11-119D9.4, RP11-848G14.2, DEFB109B, NOL12, RAB40AL,
OR2A1, RP11-727A23.1, RP4-614O4.11, H3-7, TP53TG3D, CTD-2313N18.7, CSPG4P5, PKD1L3, IMPA1P1, RP11-401E5.2, CEACAM20, TRIM26BP, RRN3P2, FAM25BP, SERHL2, CDIPTOSP, MRPL35P3, PPP1R2P6, AC090958.5, RP11-343C2.9, AC004381.8, CD99P1, RP11-508N22.9, CYP4F2, GIMD1,
OR2C3, IGHE, RNY4P13, RP11-434D12.1, RP11-586K12.13, TCL1B, RP11-343C2.7, AC025263.3, LMAN1L, TUBA3D, GS1-600G8.4, TMEM247, CPLX3, PPP1R2P1, REG3A, XX-FW81066F1.2, E2F4, AC000095.12, OR7E101P, UOX, RNASE2, RP11-369J21.13, C11orf97, RP5-937E21.8, OR6E1P,
RP11-10K17.3, ZNF845, ABCB1, C3orf85, PDE4DIPP4, CLEC20A, CTC-479C5.6, ENPP7P3, GLUD1P6, AL365273.1, SIGLEC22P, DEFB109A, HCG22, OOSP1, RAB40A, SAA2-SAA4, AC018804.6, RP11-1223D19.2, RP11-322N21.2, RP3-465N24.5, RNF186, TEX21P, XXBAC-BPG32J3.20, ULK4P2, CCDC196,
RP11-15B24.3, GJB4, RP11-206L10.8, ANKRD62P1, LMO7DN, RP11-69H7.2, CDYL2, SPTLC1P1, PDZK1P1, CTD-2285G11.1, PSPC1P1, ZNF137P, RP11-433C9.3, HSD3B1, ANTXRLP1, FAM25A, AC003958.1, KRT41P, OR4A40P, WHR1B, CTC-250P20.2, PPP1R2P2, CYP4A26P, CDRT15, PFN1P4,
SRA1, RP11-141C7.5, RNASE7, RP11-402G3.5, RP11-73B2.6, RP11-23J9.6, RP11-81A22.5, OR5H5P, NME2P1, ATXN3L, RP11-119F19.4, GRAMD4P2, RP11-192N10.2, SEC22B, RPS21P4, ACMSD, C3orf86P, RP11-382B18.5, HNRNPCP2, MS4A15, GPAA1P2, RP11-211N8.3, ACSM4, CDK3, RP11-529I21.2,
TDH, MPDU1, PARP4P3, GPR79P, RBBP4P2, KRTAP5-2, OR52V1P, RP11-15H20.8, DEFB131A, CTC-459F4.6, ESRRAP2, TEN1, SEPTIN14P19, ERICH6, AC144568.4, RP11-403I13.9, KLRA1P, PRSS2, RP13-644M16.4, RP11-723O4.3, NR2E3, SNX18P2, AGAP13P, KTI12, FKBP4,
RP11-403P17.5, CHFR, CTC-295J13.3, HSFY2, RNASE3, ALX3, AC213203.1, HLA-J, CEP164P1, RP11-407P15.1, RP11-248C1.3, LINC03124, RP11-741G21.1, RP11-131M6.1, ANTXRL, AC092573.2, AC090774.2, ZDHHC20, HMGN2P27, EIF2B2, DCP1A, MGAM2, VPS11, TMEM191A, IFT70A,
FCGR1A, CSPG4P3Y, SFTA2, RP11-113K21.3, ENDOU, CHST4, AC009120.3, CSPG4P4Y, MATN1, ALPP, FAM91A3P, ZNF267, HMGN2P20, SULT1A3, NPM1P23, ZNF550, PGBD4P3, MOB1A, NBPF5P, RP11-536P16.4, RP11-1221G12.2, TMEM139, KRT18P12, RP11-84A14.6, RP11-402G3.3
